# ELK3 (ETS transcription factor ELK3)

Organism: Homo sapiens
Source: ChEA3 tissue library, lung
Content: genes co-expressed with the factor in samples of this tissue

Co-expressed genes (300):
ABLIM3, ITGB3, MSRB3, ANO6, ZNF185, RNF11, GUCY1B1, SH3BGRL2, SNAP23, RASA3, F13A1, VCL, SELP, CAVIN2, SLC24A3, MPL, PCNP, TAL1, MFAP3L, TLN1, LEPROT, MOB1B, TUBB1, P2RY12, GIPC3,
MEF2C, FKBP1A, ARL15, RRM2P3, LIMS1, MYCT1, PTGS1, SPARC, AC093616.4, EHD3, XK, TSPAN18, RP3-370M22.8, ELOVL7, WDR44, DAPP1, SLC18A2, ASAP2, EGF, ARHGAP18, TLK1, FAXDC2, GCOM1, RGS18, EFHC2,
PRKAR2B, AVPR1A, CNST, JAM3, NEXN, DNM3, RAB31, XXBAC-BPG32J3.20, LEPR, MPIG6B, AC006116.27, GP1BA, ILK, CTDSPL, CPNE5, PROS1, CXCR2P1, ENDOD1, HBQ1, CDC14B, SLFN14, AKAP19, CDH20, LY6G6E, RP11-578F21.9,
PIP4P2, GP5, GLYATL1P1, CCDC175, TDRP, KIF28P, RSPH14, NPTN, ALOX12, RP11-142C4.5, MINDY1, GNAZ, ARHGAP6, RAB27B, RP11-550F7.1, E2F6P4, ACVR1, DYTN, GNG8, GUCY1A1, MAX, MTRF1L, ITGA2B, RUFY1, ENKUR,
MTPN, SNN, TRIM40, PGBD4P1, MTURN, BANK1, HEMGN, RGS6, LRRC32, MORC1, RP11-1180F24.1, PF4, PARVB, SPOCD1, CMTM5, DMTN, TLR5, FRMD3, NCBP2L, RAB11A, CFAP161, MTFR1L, XPNPEP1, MYZAP, BEND2,
RHBDD1, VEGFC, OR2W3, GLYATL1P2, GASK1A, PCGF5, TNNC2, GNG11, WASF3, SSX2IP, MSANTD3, VAMP7, PVALB, PTPN12, STON2, RP11-798K23.5, ZNF271P, SLC40A1, SMIM3, BMP6, PLEKHA8P1, VN1R110P, LOXL3, DIMT1, ESAM,
TRBV7-5, PIP4K2A, GLYATL1, CLIC4, GGTA1P, PGRMC1, SH3BGRL, METTL21EP, PPBPP2, CHRNA2, P2RX1, MED12L, LAMP5, KIF2A, CCNY, SNCA, GFI1B, GAS2L1, HACD4, DDX11L1, GPR55, HTR2A, LGALSL, ANKRD55, CLEC1B,
BBOF1, WBP1L, KIFAP3, SH2B3, MARCHF8, ACCSL, AP1S2, TPM4, MLH3, DDX11L16, AC007906.1, DSE, RP5-1055C14.6, H1-6, RP1-34B20.4, PRUNE1, ACER2, MFSD1, MARCHF2, MMD, AGPAT1, INKA1, RP11-142C4.4, NAT8B, PRIMPOL,
UXS1, NIPSNAP3B, DDX11L2, MAP3K7CL, AC006116.22, MBNL1, GET1, RP11-578C11.2, MIR1199, TRIM58, AL356053.1, NDUFAF4P3, GP6, GSTA6P, ARMCX3, INPP5A, TECPR2, ARMC3, TMOD1, PDZK1IP1, CETP, LYPLAL1, NFE2, PCP2, ATL1,
CLU, TAX1BP3, DDX11L8, NIFKP3, RGS10, NCOA4, DUSP22, SCGB1C1, UBE2J1, CABP5, PDGFC, CDYL2, THEM5, ACRBP, RSU1, ZBTB34, CORO1C, ZNF438, PTP4A2P2, AP000705.8, TM6SF1, CDIP1, DDX11L9, TSPAN2, GATA1,
SFXN3, TMEM185A, CA2, TRAPPC1, MYOM1, TSPAN33, ST3GAL3, MEIS1, TBC1D13, PXT1, ST8SIA6, CALM3, MCTP1, TREML1, SH3TC2, CMPK1, MYL9, TMEM40, GCSAML, CCDC92, OSBP2, CYB5R1, SPX, PPBP, ZMYND12,
AGBL5, NT5M, LY6G6F, ANKDD1B, RP11-632K20.7, SCGB1C2, LTBP1, SLC8A3, SLC9A9, GRAP2, RNF6, MPP1, CD36, ANO2, ANK1, RIOK3, BCL2L1, RAB4A, TTC33, OST4, ADRA2A, HSD17B3, PF4V1, PPM1A, PANX1
